Organism: Danio rerio
Source: Alliance of Genome Resources disease annotations
Evidence codes: IEA electronic annotation

Associated genes (1):
- ikzf1 (IKAROS family zinc finger 1 (Ikaros)): implicated via orthology, IEA based on IKZF1 (Hsa)

Disease: common variable immunodeficiency 13
A common variable immunodeficiency that is characterized by recurrent bacterial infections, mainly affecting the respiratory tract, and associated with hypogammaglobulinemia and decreased numbers of B cells and that has material basis in heterozygous mutation in the IKZF1 gene on chromosome 7p12.
Identifier: DOID:0081155
Synonyms: CVID13; IKZF1-RELATED CONDITION; IKZF1-RELATED DISORDERS; PANCYTOPENIA DUE TO IKZF1 MUTATIONS
Parent terms: is a autosomal dominant disease; is a common variable immunodeficiency
